Compound: PD230333
Species: Homo sapiens
Database: Probes & Drugs

Targets (7):
- ALDH1A1 (aldehyde dehydrogenase 1 family member A1): biochemical pActivity 4.5
- FFP: biochemical pActivity 4.45
- HTT (huntingtin): biochemical pActivity 5.0
- MAPT (microtubule associated protein tau): biochemical pActivity 6.35
- PTPN11 (protein tyrosine phosphatase non-receptor type 11): biochemical pActivity 4.7
- RORC (RAR related orphan receptor C): biochemical pActivity 4.85
- TGR: biochemical pActivity 4.4
